Organism: Homo sapiens
Source: GenCC gene-disease validity submissions

Genes (1):
- ASAH1 (N-acylsphingosine amidohydrolase 1): strong (autosomal recessive, PanelApp Australia) PMID:8955159 PMID:11241842

Disease: ASAH1-related disorders
Identifier: MONDO:0800460
